HTR1B (Homo sapiens): relations recorded in MSigDB transcription factor motif sets

HTR1B has its expression controlled by ESRRA; FOXA1; FOXF2; FOXI1; FOXJ1; FOXO4; FOXQ1; PITX2.